Gene set: Blastoma
Species: Homo sapiens
Database: Harmonizome dataset DisGeNET Gene-Disease Associations
Description: A malignant neoplasm composed of undifferentiated cells. (Experimental Factor Ontology, EFO_0005785)
Link: https://www.disgenet.org/browser/0/1/0/C0936282
Set type: disease
Association: gene-disease associations curated from genetic association studies
Measurement: genetic association by data aggregation from genome-wide association and other genetic association studies

Genes (20):
- CD44 (CD44 molecule (IN blood group))
- SSTR4 (somatostatin receptor 4)
- MPO (myeloperoxidase)
- BMI1 (BMI1 proto-oncogene, polycomb ring finger)
- NOTCH1 (notch receptor 1)
- LPAR2 (lysophosphatidic acid receptor 2)
- EDNRA (endothelin receptor type A)
- ADRA2B (adrenoceptor alpha 2B)
- ARSA (arylsulfatase A)
- ADRA1A (adrenoceptor alpha 1A)
- ATN1 (atrophin 1)
- BRAF (B-Raf proto-oncogene, serine/threonine kinase)
- CXCR6 (C-X-C motif chemokine receptor 6)
- BRS3 (bombesin receptor subtype 3)
- NCAM1 (neural cell adhesion molecule 1)
- ASCL1 (achaete-scute family bHLH transcription factor 1)
- TP53 (tumor protein p53)
- CTNNB1 (catenin beta 1)
- GPR42 (G protein-coupled receptor 42)
- ACKR3 (atypical chemokine receptor 3)
